cholera
Danio rerio, Alliance of Genome Resources disease annotations

A primary bacterial infectious disease that is described as an acute, diarrheal illness caused by infection of the intestine with the bacterium Vibrio cholerae, which is characterized by profuse watery diarrhea, vomiting, leg cramps, circulatory collapse and shock.

Identifier: DOID:1498
Synonyms: cholera due to Vibrio cholerae; choleras; cholera - Vibrio cholerae; Vibrio cholerae
Parent terms: is a primary bacterial infectious disease; is a Vibrio Infections
Evidence codes: IEA electronic annotation

Associated genes (1):
- duox (dual oxidase): marker via orthology, IEA based on DUOX2 (Hsa)
